Organism: Homo sapiens
Source: MSigDB 2026.2.Hs, KEGG MEDICUS pathways

Members (7):
- ITPR1 (inositol 1,4,5-trisphosphate receptor type 1)
- PLCB4 (phospholipase C beta 4)
- PLCB1 (phospholipase C beta 1)
- PLCB2 (phospholipase C beta 2)
- GNAQ (G protein subunit alpha q)
- PLCB3 (phospholipase C beta 3)
- GRM1 (glutamate metabotropic receptor 1)

Gene set: KEGG_MEDICUS_VARIANT_MUTATION_ACTIVATED_ITPR1_TO_MGLUR1_TRPC3_SIGNALING_PATHWAY
Pathway Definition from KEGG: Glutamate -> GRM1 -> GNAQ -> PLCB -> IP3 -> ITPR1* -> Ca2+. Mutation-activated ITPR1 to mGluR1-TRPC3 signaling pathway. Pathway ID: N00958. Pathway type: Variant. Pathway class: nt06462 Spinocerebellar ataxia.
Exact source: N00958
